Organism: Drosophila melanogaster
Source: Alliance of Genome Resources curated wild-type expression

Genes expressed here (1):
- bab1 (bric a brac 1): (pupal stage, in situ reporter) PMID:17013875

Structure: basal stalk
Stalk at the posterior tip of the ovary that connects the female ovarioles to the oviduct. It is formed by 5-7 interfollicle cells.
Identifier: FBbt:00004895
Parent terms: is a female-specific anatomical entity; is a multicellular structure; part of ovariole
